Organism: Homo sapiens
Source: miEAA, miRTarBase mature

microRNAs (37):
hsa-miR-1238-3p, hsa-miR-130b-5p, hsa-miR-1470, hsa-miR-186-5p, hsa-miR-190a-5p, hsa-miR-190b-5p, hsa-miR-20a-3p, hsa-miR-217-5p, hsa-miR-297, hsa-miR-3124-3p, hsa-miR-3133, hsa-miR-3667-3p, hsa-miR-4469, hsa-miR-4637, hsa-miR-4667-3p, hsa-miR-4753-3p, hsa-miR-5193, hsa-miR-548ac, hsa-miR-548ae-3p, hsa-miR-548ah-3p, hsa-miR-548aj-3p, hsa-miR-548am-3p, hsa-miR-548aq-3p, hsa-miR-548bb-3p, hsa-miR-548d-3p,
hsa-miR-548h-3p, hsa-miR-548j-3p, hsa-miR-548x-3p, hsa-miR-548z, hsa-miR-5582-3p, hsa-miR-642a-5p, hsa-miR-670-3p, hsa-miR-6734-3p, hsa-miR-6749-3p, hsa-miR-6809-3p, hsa-miR-6868-3p, hsa-miR-942-5p

microRNA set: GPC5
